GO term: peptidoglycan glycosyltransferase activity
Species: Bos taurus
Database: Gene Ontology annotations
Description: Catalysis of the reaction: [GlcNAc-(1->4)-Mur2Ac(oyl-L-Ala-gamma-D-Glu-L-Lys-D-Ala-D-Ala)](n)-di-trans,octa-cis-undecaprenyl diphosphate + beta-D-GlcNAc-(1->4)-Mur2Ac(oyl-L-Ala-gamma-D-Glu-L-Lys-D-Ala-D-Ala)-di-trans,octa-cis-undecaprenyl diphosphate = [GlcNAc-(1->4)-Mur2Ac(oyl-L-Ala-gamma-D-Glu-L-Lys-D-Ala-D-Ala)](n+1)-di-trans-octa-cis-undecaprenyl diphosphate + di-trans,octa-cis-undecaprenyl diphosphate + H+.
Identifier: GO:0008955
Parent terms: is a hexosyltransferase activity
Aspect: molecular function
Evidence codes: IEA electronic annotation

Genes annotated directly (1):
- CSGALNACT1 (chondroitin sulfate N-acetylgalactosaminyltransferase 1): enables, IEA
